negative regulation of Rho guanyl-nucleotide exchange factor activity
Bos taurus, Gene Ontology annotations

Any process that stops, prevents or reduces the frequency, rate or extent of Rho guanyl-nucleotide exchange factor activity.

Identifier: GO:2001107
Synonyms: negative regulation of Rho guanine nucleotide exchange factor; negative regulation of RhoGEF
Parent terms: is a negative regulation of guanyl-nucleotide exchange factor activity
Aspect: biological process
Evidence codes: ISS sequence or structural similarity

Genes annotated directly (1):
- RIPOR2 (RHO family interacting cell polarization regulator 2): involved in, ISS
